Compound: Vitamin D3
Species: Homo sapiens
Database: DSigDB
Evidence: ChEMBL activity

Targets (4):
- MAPT (microtubule associated protein tau): Potency 22387.2 nM
- ALOX15 (arachidonate 15-lipoxygenase): Potency 15848.9 nM
- EHMT2 (euchromatic histone lysine methyltransferase 2): Potency 15848.9 nM
- CYP3A4 (cytochrome P450 family 3 subfamily A member 4): Potency 31622.8 nM
